Organism: Mus musculus
Source: miEAA, miRPathDB GO Biological process mature

microRNAs (2):
mmu-miR-133a-3p, mmu-miR-133b-3p

microRNA set: determination of dorsal identity
